NCIH446
Homo sapiens, Harmonizome dataset CCLE Cell Line Gene Expression Profiles

disease: carcinoma; small cell lung cancer (lung primary) (Cell Line Ontology, CLO_0008088)

Set type: cell line
Association: gene-cell line associations by differential expression of gene across cell lines
Measurement: gene expression by microarray

High expression (581):
PAK5, KCNJ3, IGSF11, SH3GL2, RPRML, FAM181B, LINC01549, KCNJ4, LOC100507560, ADGRG4, LY6H, BHLHE22, GABRB2, SPOCK3, PCIF1, RIOX2, LOC100506122, MVB12A, C14orf180, VRK2, NFIB, CPO, RNF182, NTNG1, FUZ,
HCN1, CALM1, PPP2R2B, FOXG1, NALF2, KIF26A, GABRA1, NPAS4, ETNPPL, PHEX, LINC01551, MFAP4, SLC24A2, FEZF2, CTNND2, CARTPT, PDE1A, EPHA3, HMGCLL1, C8orf48, COLCA1, KCNC2, TMEM74, BRSK2, AMPH,
TRHR, RNF112, GRIA4, MSMO1, TRAM1L1, OLFM3, RTN4R, MAPK8IP2, ZFPM2, NEUROD4, OTUD7A, PTGFR, ADAM11, LINC02078, CCSER1, NKAIN1, ADAM22, ZBTB18, UNC5A, BNC2, MAPK8IP1, PLPPR1, RASSF9, LRRC7, TMEM145,
GMNC, RTN4RL2, NUP62, CDC25C, PPP5C, FAM131A, FDXR, CAMK2N2, PDYN, MYBPC1, SYNGR4, RAC3, RAB3A, ARHGEF25, CCDC85A, KCNQ2, WRAP73, LOC339352, LENG1, KCNJ6, LOC100128239, FRS3, HDGFL2, MAN1C1, PANK4,
ECSIT, GRIK5, HNRNPR, TMEM59L, PRDM6, NDST3, LSAMP, GRIK4, BOC, PAX6, ADGRB2, SNCB, PPFIA2, AKT3, CKB, PCCB, SLC29A2, PODXL2, ELAVL2, KCNA1, WFIKKN2, NEO1, SNRPA, NFIC, FAF1,
SLN, SNCAIP, RAMP2, PTCHD1, POU1F1, EPHA6, CLVS1, ANKRD30B, NOPCHAP1, TNIK, EDA, DAND5, ZNF428, MAGEA10, HMGCS1, GAP43, CRYBG3, PTMS, ENHO, MAPT, CXADR, FXYD6, MRPS30, NRSN1, ZFYVE9,
KLHDC3, FAM182B, DRD4, ZDHHC21, FAM124B, SREBF2, KCTD16, CA10, COL9A1, SNAPC2, CAMKV, LRRN2, VXN, UNC13A, LOC100505776, NMNAT2, GPM6A, GLI4, KPTN, SNRNP70, DTNA, PPP3CA, PPP3CA-DT, CLSTN2, NXPH2,
DBP, BANF1, ZIC5, SEZ6L, ALX3, ELP4, NOVA1, GGT7, BHLHE23, RNF150, PIK3R2, TP73, ICAM5, BICD1, CDH9, MARCHF6, FUT9, NEUROD2, LRATD2, FBLL1, CNKSR2, IGSF21, BTG3, CYYR1, STMN2,
PHF21B, CLCC1, CNTFR, LIN7B, RIMS1, TSPAN12, HOXD3, SCARNA2, OXR1, CDH5, SOCS2, CPLX3, SNAP25, GPR158, CFL2, CDC34, MAST1, NDUFA13, NWD2, KLHL17, TRIM36, LRFN5, PJA2, GPRIN1, SYN1,
COLGALT2, CLVS2, MARK4, H1-10, NDUFB6, HRCT1, TUBA3C, LOC643923, TMEFF2, SLC17A6, CLEC1A, PAGE1, RUVBL2, RPH3A, NLGN1, SV2A, SRRM4, SOX18, CHODL, RBFOX3, RIC3, ARHGDIG, POLR1E, MAMSTR, SLITRK3,
NME4, NRTN, TLE5, RIPPLY2, COL8A2, ATP6V1G2, FAM234B, ZNF219, SYNPR, TRPC6, PPP1R17, NEUROG2, ITGA7, GAMT, TMEM259, MTFR1, SLCO5A1, CABP7, NEGR1, UBE2T, SC5D, PCDHAC2, BARHL1, SELENON, POLD1,
CDH12, VEGFB, CRTAC1, ROBO1, SLC2A13, PRELP, CSRNP3, KIF2C, DHPS, G2E3, GPR12, RBM24, PTPRS, FGF14, TENM1, CCDC106, TUBB, PIANP, GALNT16, PLCB1, WDR47, ACAP3, KLF11, NEUROD1, LIN7A,
PIK3R3, MC4R, BOLA3-DT, ATOH8, NEDD8, SNX7, PLA2G3, CNTNAP5, MAST3, GRIA2, SDHAF1, GPR68, ZBTB17, KCNQ4, RALYL, NCAM1, NDP, PLPPR5, FAM171A2, PHF20, ROBO3, AP3B2, TTLL7, SYMPK, USP13,
ADGRB3, TRAV40, FABP7, XKR4, NTRK3, PPDPFL, BRIX1, GDAP1L1, PUSL1, ISLR, GPSM2, RNPS1, JPT1, FSD1, C8orf82, SLC8A2, APC2, ARPP21, GPR156, CSPG5, KCNB1, WDR18, MAP2, MAGI3, CAMTA1,
CDKL1, NTS, ATP1A3, METTL3, SLITRK1, PUM3, XAB2, ENO2, KCNAB3, SLC6A15, LRP1B, RCL1, BRSK1, LOC401463, GPC3, CFAP276, TRMT112, ANKRD34C, MAP2K7, KCNH7, DMRTA1, TTC28, LOC100147773, POLR3D, RAB39A,
CNTN1, DCC, PRUNE1, CPE, SLC1A2, PLD5, BCHE, ROBO2, CSNK2A1, FGF12, GRAMD1A, PUS3, GABRG2, PDXP, CKAP5, PARP2, PART1, CYP7B1, ETV2, NIM1K, CSTF3, GAS2, E2F3, KIFC1, NETO1,
ATP2B2, TMEM160, NRG3, LOC284600, TMEM207, ZDHHC22, SYT6, GRIN2C, ZMAT5, CDH7, NAALADL2, TUBA1B, TSPAN18, KDM1A, DCLK2, NALCN, CCDC152, GNAZ, SSX2IP, NGDN, NAT14, PACC1, TMEM198, RASL11B, RAB26,
OLFM1, HOXC4, ZNF579, C1QL1, MVD, LHX9, ELN, USP46, TUBA1A, ADCYAP1R1, DOC2A, XRCC3, SSTR2, SPHKAP, COX7C, ESRRB, PAK1, PFDN6, DISP2, CBX8, ST8SIA3, ELANE, ZNF148, CRLF1, SMR3B,
ECHDC3, CRADD, GNAO1, NRXN3, CACNA2D1, CNNM1, ZNF580, DOK6, PHKG1, WARS2, DGCR5, MRPL24, VASH1, TMEM120B, DAGLA, DNAJB5, WSCD1, ISM2, CDCA8, NELL2, CORO2B, HSD11B1L, RPF1, KCNB2, A1BG,
DACT3, CARMIL3, FOCAD, SLC18A3, B3GALNT1, MRPL2, PSD2, TTC7B, GTPBP1, GPR3, NDUFA3, MAP3K20, RFX3, DYRK2, CCSAP, DEAF1, CRTC1, NRXN1, SALL2, GFOD3P, KLHL32, SNCA, YPEL4, EGFEM1P, ZNF473CR,
HGF, EIF4A2, PLCXD3, FBXO42, APBB1, TLCD3B, GUCY1A2, ARMC1, SEZ6, SPTBN4, FAM221A, GRIK3, NDUFS7, CNR1, SRGAP2, CRYZL1, LOC100130503, DCAF4L2, PTK7, ANO5, LSS, PHTF1, MAPRE3, TRIM45, MIR7-3HG,
NIPSNAP1, HLTF, CNTN2, SYT4, PFDN2, SNRPD2, PDE8B, ENTREP3, MESP1, FGD4, WASF3, MIER2, TSG101, KCNC1, APLP1, DAPL1, NDST4, CELF1, NUCKS1, NOC2L, DPYSL5, KDELR1, STX6, ARHGEF9, RTN1,
MTA1, MIF, SYN2, DEPDC4, LSM4, EYA1, CBLN1, DPM3, LOC100287576, PHF13, PDE2A, ACYP1, C19orf73, DPF1, BSG, KIF5C, DMAC1, TRDC, ADRA2A, IDI1, PDE11A, GEMIN2, GNE, FGF10, PHOX2A,
TTC33, SYT2, SUSD4, CHID1, NKAIN3, MAP3K13

Low expression (384):
PIGG, SLMAP, BICD2, PLEKHM1, PIGQ, CDC16, CARS2, LIG4, ABITRAM, PCID2, KHNYN, MAEA, CUL4A, RTL3, WDR73, TMEM250, UBL3, KCNRG, UPF3A, STX18, CHRNA10, CASC2, SNHG28, BUD23, RGS3,
UNC50, GALT, GRK1, SEC14L4, SEC16A, S100A14, AA06, TAS2R9, MT3, TEX261, KRCC1, TAC1, LTO1, SPTLC1, TSC1, KLK6, RPP14, RBP2, CCT6A, CMA1, DTX3L, TRANK1, NKAPP1, LIPC, STYXL1,
ZNF587B, REXO4, FBXL3, MIGA2, LRGUK, ZNF280A, DNAJC30, C9orf85, ROPN1L, ING1, TRIM13, GPAM, SLC9D1, SIX6, STAG1, TAPBP, DNAJB6, MALRD1, PIEZO1, SLC35B3, IARS1, PCBD1, HJV, IRF2, DRC9,
DENND1A, KIF17, CLDN8, DECR1, ATP6V1G1, LAMP1, LOC100507391, TCAIM, TBC1D13, ADAMDEC1, PARP9, FCRL3, CASP7, PYROXD2, IFI35, SLC30A6, NKAPL, LINC00313, FRMPD1, RIPK1, SBSN, SLC71A2, COL22A1, PARP14, ARL9,
LOC644794, DNAJC25, IFFO2, S100A13, ROS1, MYD88, MRRF, TCIRG1, FGD5-AS1, ATXN1L, TIGD6, LOC148709, CLN5, VPS35, BAZ1B, PFKFB1, ANAPC16, LCT, TRMO, KRT71, BMS1, PARN, NEK11, NUDT13, TMEM87A,
SETX, LY6G5C, LOC1720, TRIM14, AGA, TRIM56, SLC38A10, ACOD1, SLC38A7, LRPAP1, HTRA4, SPATA31G1, NQO1, ZFP42, ZNF471, GCM2, TNFSF12, SPOCK2, CHURC1, EDNRB, FAM161B, CSF2RB, CMTM6, REG1A, RALGPS2,
OAZ3, LARGE1, ZNF252P, TNFRSF10B, DNAAF10, VPS26A, OR51I2, PIGV, HTN1, MLYCD, DUSP22, TRIM38, NCOA4, ABHD13, RUNDC1, ZNF596, TKTL2, NBR2, LOC100505592, ALAS2, CYREN, FCAMR, SOAT2, ITPR2, ARHGEF7,
FAM13B, AIFM2, ALAD, KIAA0753, TAP2, IGF2BP2, ARFGEF2, RBKS, HTR1D, FASLG, CCR6, POLR1HASP, ACAA1, LCAT, EDC4, NCOA5, ZC3HAV1, SSH1, NFKBIZ, ANXA2P3, PSKH1, C1QB, NOL8, FAM111A, IP6K1,
CCDC102A, DIS3, CCDC66, ELP1, TRAF3IP2, RANBP10, RNF10, CLIC5, UROS, HAPLN3, BRPF3, C9orf78, TRAF5, GOT2, NLGN4X, TBL2, ADAMTS16, IL1RAPL2, NMRK1, DNTT, ISCU, TMEM131, DIRC3, CMTR2, KRTAP11-1,
NEAT1, ASCC1, ERAP1, LOC100507562, KDF1, AKAIN1, ZNF804B, FBXW5, PSG1, AFG3L1P, ACOT9, SPPL2C, PSMC2, SHISA6, C5AR1, WBP1L, CST11, AMFR, FDCSP, DOCK8-AS1, SYS1, UBASH3A, SIGLEC8, ADD1, RBM26,
C4orf36, TMEM140, LILRB4, NADSYN1, DNAJB12, AAGAB, CTDSP1, LOC727944, SLC9A8, B4GALT6, LOC283038, VTI1A, ZNF563, CD55, PPM1K, PLEKHA2, KRT32, TRPM7, TTC29, KLK10, DPH3, FAM20A, CFAP97D1, GFRA3, IPCEF1,
LY6G6F, DNAJC3, FAM204A, EHF, LCA5L, STPG1, SLC3A2, PHB1, PNPLA5, SLC12A4, ATP6V0E1, CCT6B, PPHLN1, SLC7A11, H3C1, REG1B, SRSF6, RAB42, ITM2C, LOC285095, LOC642852, ALG1, MTHFD1L, GC, GSC2,
HS3ST4, TRIM25, KRT78, R3HCC1L, SPATA12, PKHD1, GDF3, EEIG1, GRIA3, ZC3H4, POU5F1P4, ZNF600, H1-9P, GCHFR, SH3RF2, IGF2R, TPM3, FKBP15, LOC646268, ZBTB1, CD99P1, CFI, LOC100506834, TUT7, PF4,
WWC3, C2orf42, AP1G1, SERPINB9, RNF213, SSR4P1, PNLDC1, C1RL, GLUD2, ZMIZ2, FYCO1, FAHD1, ITPR3, EHBP1L1, SLC38A6, SLTM, CDKL2, DDX5, ULBP3, STK24, HYLS1, TYW1, LCN12, PITPNM1, CPT1A,
MAGEL2, SOX8, CYB561A3, ZNF22-AS1, MUC7, TMCO4, DGKQ, CD1A, CD40LG, TRIM41, HOMEZ, GIGYF1, PCBD2, SCN4A, HMCN2, PCTP, MAF, TYRO3P, PARVA, CFAP70, FRRS1L, NOTCH2, ZDHHC16, ATG9B, LRRFIP1,
JDP2, TST, SNHG29, ECPAS, ERBIN, TGDS, CYP4A11, ATG7, WIPF3
